Organism: Homo sapiens
Source: Enrichr library Virus-Host PPI P-HIPSTer 2020
Set type: human proteins that interact, or are predicted to interact, with a virus or viral protein
Resource: http://phipster.org/

Genes (40):
- APP (amyloid beta precursor protein)
- ARHGEF11 (Rho guanine nucleotide exchange factor 11)
- ARHGEF4 (Rho guanine nucleotide exchange factor 4)
- BAG3 (BAG cochaperone 3)
- BRCA1 (BRCA1 DNA repair associated)
- CD8A (CD8 subunit alpha)
- CDK2 (cyclin dependent kinase 2)
- CSNK2A1 (casein kinase 2 alpha 1)
- DAAM1 (dishevelled associated activator of morphogenesis 1)
- DIAPH1 (diaphanous related formin 1)
- ELAVL1 (ELAV like RNA binding protein 1)
- ENAH (ENAH actin regulator)
- EVL (Enah/Vasp-like)
- EZR (ezrin)
- FASLG (Fas ligand)
- FBXO11 (F-box protein 11)
- FMNL1 (formin like 1)
- FN1 (fibronectin 1)
- GRB2 (growth factor receptor bound protein 2)
- GSK3B (glycogen synthase kinase 3 beta)
- HSP90AA1 (heat shock protein 90 alpha family class A member 1)
- HSPA5 (heat shock protein family A (Hsp70) member 5)
- LILRB1 (leukocyte immunoglobulin like receptor B1)
- MEX3C (mex-3 RNA binding family member C)
- MSN (moesin)
- NPM1 (nucleophosmin 1)
- PDE4D (phosphodiesterase 4D)
- PFAS (phosphoribosylformylglycinamidine synthase)
- SNRPE (small nuclear ribonucleoprotein polypeptide E)
- SRC (SRC proto-oncogene, non-receptor tyrosine kinase)
- SRPK2 (SRSF protein kinase 2)
- STAT1 (signal transducer and activator of transcription 1)
- STAT3 (signal transducer and activator of transcription 3)
- TARS1 (threonyl-tRNA synthetase 1)
- TRIB3 (tribbles pseudokinase 3)
- TRIM28 (tripartite motif containing 28)
- VARS1 (valyl-tRNA synthetase 1)
- VCAM1 (vascular cell adhesion molecule 1)
- WASF1 (WASP family member 1)
- YLPM1 (YLP motif containing 1)

Gene set: Norovirus Hu/GII/BG1C0066/2011/BGD protein p48 (gene: POL)
